Gene list: Enchondroma
Species: Homo sapiens
Database: Enrichr library Rare Diseases GeneRIF ARCHS4 Predictions
Set type: genes associated with a disease
Resource: https://www.ncbi.nlm.nih.gov/gene/about-generif

Genes (200):
A2M, ABL1, ACIN1, ACTN1, ACTN4, ADAM9, ADIPOR2, AHCY, AJUBA, AKT1, AKT1S1, ANKRD52, ANLN, AP2B1, AP3D1, APH1A, ARCN1, ARHGAP35, ASXL1, ATAD3A, ATP2A2, ATRN, ATXN2L, BAG6, BCAR1,
BLTP2, BSG, CALR, CANX, CAPNS1, CAPRIN1, CARM1, CCAR2, CDC20, CDC42BPB, CDC42EP1, CDK16, CERS2, CLIC4, CLPTM1, CLUH, CNOT12, COL18A1, CRTAP, CTNNA1, CTNND1, CYFIP1, DAG1, DAPK3, DDB1,
DLST, DVL3, EIF3B, EIF4G1, EIF4H, EIF5A, EPB41L2, ERF, ERGIC1, ETF1, FAM168B, FGFRL1, FKBP10, FLII, FLNB, FOXM1, FUBP3, FUS, GALNT2, GANAB, GCN1, GIPC1, GLUD1, GPR107, GTF3C1,
H2AX, HCFC1, HDGF, HDLBP, HNRNPA3, HNRNPL, HNRNPUL1, HUWE1, HYOU1, ICMT, ILF3, INCENP, INPPL1, INTS1, IPO7, ITGB5, KDM5C, KHSRP, KIF1C, KIF20A, KIFC1, KIRREL1, LAMB1, LAMB2, LAMC1,
LASP1, LMNA, LMNB1, LMNB2, LRP5, LRRC59, MAP4, MAPKAP1, MFN2, MGAT4B, MLEC, MOGS, MYO1C, NACC1, NCAPD2, NDST1, NECTIN2, NELFB, NFE2L1, NIBAN2, NID1, NOMO1, NOMO2, NOP9, P4HB,
PACSIN3, PALM2AKAP2, PDIA3, PDIA4, PDIA6, PKM, PLCB3, PLK1, PLOD1, POFUT1, PRKCSH, PRPF19, PRPF8, PRRC2A, PSMD2, PSMD3, PTBP1, PTMS, PTPA, PTTG1IP, RAD23B, RRBP1, SCAF1, SCRIB, SDF4,
SEC61A1, SELENON, SENP3, SEPTIN10, SEPTIN2, SERPINH1, SH3BP4, SHC1, SLC12A4, SLC38A2, SLC39A14, SLC39A7, SLC4A2, SMG5, SMPD4, SPINDOC, SREBF2, SSRP1, STAU1, STIP1, SUPT6H, SURF4, SZRD1, TAF15, TAOK2,
TJP2, TM9SF3, TM9SF4, TMEM63B, TPD52L2, TPM4, TPX2, TRAF7, TRIM28, TRIP10, TUBB4B, U2AF2, UBA1, UBFD1, UPF1, USP5, VCP, WDR1, WWC2, YAP1, YBX1, YKT6, ZC3H7B, ZDHHC5, ZNF664
